Disease: familial male-limited precocious puberty
Species: Rattus norvegicus
Database: Rat Genome Database disease ontology annotations
Description: An endocrine system disease characterized by onset in early childhood of accelerated growth, early development of secondary sexual characteristics, and reduced adult height in males only that has material basis in heterozygous mutation in the LHCGR gene on chromosome 2p16.3.
Identifier: DOID:0111545
Synonyms: familial gonadotrophin-independent sexual precocity; familial gonadotropin-independent male-limited sexual precocity; familial gonadotropin-independent sexual precocity; familial precocious puberty; familial testotoxicosis; FMPP
Parent terms: is a autosomal dominant disease; is a Precocious Puberty
Evidence codes: ISO sequence orthology

Genes annotated directly (3):
- Inha (inhibin subunit alpha): ISO from CTD PMID:16684832
- Inhbb (inhibin subunit beta B): ISO from CTD PMID:16684832
- Lhcgr (luteinizing hormone/choriogonadotropin receptor): ISO from OMIM; ISO from CTD PMID:16684832
